Organism: Homo sapiens
Source: DISEASES (Jensen lab), knowledge channel; confidence from 1 to 5

Genes annotated directly (1):
- PRL (prolactin): confidence 4, AmyCo

Genes annotated directly: confidence 5, MedlinePlus (30):
TCF7L1, FGFR1, GLI2, ARNT2, HESX1, LHX4, TGIF1, TBC1D32, BTK, PROKR2, SOX3, GHRHR, PNPLA6, RAX, SOX2, ROBO1, BMP4, ZSWIM6, FGF8, IGSF1, LHX3, CHD7, PROP1, FOXA2, POU1F1,
GLI3, GH1, OTX2, RNPC3, PAX6

Term: ICD10:E237
